SIX5 (SIX homeobox 5)
Homo sapiens, ChEA3 tissue library, fibroblast

Content: genes co-expressed with the factor in samples of this tissue

Co-expressed genes (300):
CRTC1, CNOT12, NUCB1, NISCH, RFNG, TCEA2, MRC2, SBNO2, MLLT1, BTBD2, NCOR2, ZNF865, CTDSP1, CD151, ADGRA2, TNRC18, MAP2K2, ZNF358, SRC, RXRB, LAMB2, CSNK1G2, EMILIN1, AKT1S1, INPPL1,
PFKL, MEGF8, SERPINH1, PLXNB2, MAN2B1, LTBP3, EML3, AP2A1, ABCA2, MAU2, PLXND1, SCAF1, SLC38A10, MIB2, RP11-958N24.1, ABL1, LZTS2, ARAP1, TMEM240, COL16A1, USF2, SETD1A, BCL9L, HDAC7, TSC22D4,
RAB11FIP3, PTK7, FKBP10, ARHGEF25, GAA, FBLN2, CCDC9, SLC2A4RG, OSBPL5, LAMP1, PKD1P1, UBXN6, ANAPC2, ULK1, CIC, UBALD1, RARA, LTB4R2, RXRA, TMEM250, NLGN2, PRKCSH, WDTC1, TNS2, SORBS3,
SLC66A2, GRINA, TMEM259, PNPLA6, HSPG2, TRAF7, OPLAH, ERF, SH3GLB2, MTA1, PKD1, LRP1, PPP1R9B, COL6A2, CDC42EP1, SDF4, EHBP1L1, BAHCC1, VASN, DNAJB2, NOP53, OBSL1, TBKBP1, LMF2, PLXNA1,
INTS1, ST6GALNAC6, RP11-1212A22.1, MINK1, ALDH16A1, GNB2, MGRN1, CERCAM, PDGFRB, WIZ, SELENON, CORO6, SYDE1, PCF11, CD81, TTYH3, DMPK, RING1, CTIF, MED25, TNFRSF1A, ZBTB47, ARHGEF2, CNTNAP1, ZDHHC8,
COL5A1, ZNF629, CTSZ, NELFB, PIP5K1C, TLE5, TFE3, ADAM33, H6PD, LOXL1, PRR12, RBCK1, CLSTN1, MOGS, NAGLU, ADAMTS10, CTDSP2, COL1A1, SKI, PRX, CEP170B, TAB1, WDR81, PPP1R12C, NUMA1,
FAM20C, GJD3, PTMS, COL6A1, DAB2IP, GSDMD, FKBP8, TRIR, JDP2, ZBTB7B, AP2A2, UBAC2, SLC6A9, MXRA8, LLGL1, KCTD11, NFE2L1, EVA1B, TRIP6, TMEM129, FGFR1, TBC1D9B, MGAT4B, AC138969.4, GIPC1,
NDST1, TTC7A, SNRNP70, ZBTB22, NFATC4, LRP5, IHO1, ARFGAP1, SLC1A5, ZC3H7B, CUL7, HNRNPUL2-BSCL2, SF3A2, FBRS, ARHGAP17, PPDPF, IFT140, FAM234A, STX5, GAS1, ATXN7L3, TBC1D17, UBTF, UPF1, DAPK3,
CLEC11A, MAP7D1, FBXW5, EPS8L2, POFUT2, CUEDC1, SSBP4, GRK2, PLEKHM2, IGFBP4, AGPAT1, MYO1C, SCAMP4, CIZ1, CDC42EP5, STK11, NCKAP5L, AGRN, TMEM94, NSMCE1, HDAC5, C1RL, MEIS3, CARM1, GNA11,
USP20, STX4, SCRIB, EI24, SPEG, KANK2, SYMPK, SNX33, DGCR2, GLIS2, RUSF1, TAF6, MTSS2, FOXO4, DGKZ, FLNA, PTPA, ATN1, RAI1, LRFN4, FSCN1, STAT6, CROCC, COL1A2, RRBP1,
PCOLCE, NUMBL, PPP1R14D, CSF1, RP11-691N7.6, RHOG, TMEM51, CD99L2, CPSF1, EVC, ELOVL5, ZBTB12, ARHGEF1, PTOV1, ZNF512B, MKNK2, LENG8, TNFSF12, CASKIN2, RCN3, EPHX1, CHPF, TM9SF1, ZER1, ATP8B2,
ADCY3, ZSWIM8, LONP1, GALNT2, KLF16, TMEM119, SLC35E2B, MLLT6, ABCD1, THBS2, KIRREL1, REPIN1, RAPGEF1, RAB3IL1, DVL3, AEBP1, AC005176.2, PBX2, CCZ1, ZCCHC24, TMEM184B, SLC35D1, B3GNT9, CDC42BPB, SCYL1
